# abnormally simple of proximal tubule

Organism: Xenopus laevis
Source: Xenbase phenotype annotations

Abnormal(ly) simple of proximal tubule (Temporary definition).

Genes whose perturbation gives this phenotype (2):
- hif1an.L (hypoxia inducible factor 1 subunit alpha inhibitor L homeolog): morpholino injection PMID:23793029
- hif1an.S (hypoxia inducible factor 1 subunit alpha inhibitor S homeolog): morpholino injection PMID:23793029

Identifier: XPO:0115760
